retinal vein occlusion
Mus musculus, Alliance of Genome Resources disease annotations

Blockage of the RETINAL VEIN. Those at high risk for this condition include patients with HYPERTENSION; DIABETES MELLITUS; ATHEROSCLEROSIS; and other CARDIOVASCULAR DISEASES.

Identifier: DOID:1727
Synonyms: occlusion of retinal vein; retinal vein occlusions; retinal vein thrombosis; RVO; thrombosis of retinal vein
Parent terms: is a retinal vascular occlusion; is a Venous Thrombosis
Child terms with annotated genes: venous tributary occlusion of retina (2); central retinal vein occlusion (2)
Evidence codes: IEA electronic annotation; TAS traceable author statement

Associated genes (18):
- Pon1 (paraoxonase 1): marker via orthology, IEA based on PON1 (Hsa) | implicated via orthology, IEA based on PON1 (Hsa)
- Aqp1 (aquaporin 1): marker via orthology, IEA based on Aqp1 (Rno)
- Nrp1 (neuropilin 1): implicated, TAS (Nrp1<tm1.1Cruh>) PMID:21852397
- Aqp4 (aquaporin 4): marker via orthology, IEA based on Aqp4 (Rno)
- Vegfa (vascular endothelial growth factor A): marker via orthology, IEA based on Vegfa (Rno)
- Serpinf1 (serine (or cysteine) peptidase inhibitor, clade F, member 1): marker via orthology, IEA based on SERPINF1 (Hsa)
- Il6 (interleukin 6): marker via orthology, IEA based on Il6 (Rno)
- Fgf2 (fibroblast growth factor 2): marker via orthology, IEA based on Fgf2 (Rno)
- Kcnj10 (potassium inwardly-rectifying channel, subfamily J, member 10): marker via orthology, IEA based on Kcnj10 (Rno)
- Mmp2 (matrix metallopeptidase 2): implicated via orthology, IEA based on MMP2 (Hsa)
- Mthfr (methylenetetrahydrofolate reductase): implicated via orthology, IEA based on MTHFR (Hsa)
- Vegfb (vascular endothelial growth factor B): marker via orthology, IEA based on Vegfb (Rno)
- Itga2 (integrin alpha 2): implicated via orthology, IEA based on ITGA2 (Hsa)
- F5 (coagulation factor V): implicated via orthology, IEA based on F5 (Hsa)
- Crp (C-reactive protein, pentraxin-related): marker via orthology, IEA based on CRP (Hsa)
- Serpine1 (serine (or cysteine) peptidase inhibitor, clade E, member 1): marker via orthology, IEA based on SERPINE1 (Hsa)
- F2 (coagulation factor II): implicated via orthology, IEA based on F2 (Hsa)
- Il1b (interleukin 1 beta): marker via orthology, IEA based on Il1b (Rno)

Further genes annotated to more specific terms (1):
Proc
